Gene list: RERFLCAD2
Species: Homo sapiens
Database: Harmonizome dataset DepMap CRISPR Gene Dependency
Description: cell line derived from lung (Cancer Cell Line Encyclopedia)
Link: https://depmap.org/portal/cell_line/ACH-000774
Set type: cell line
Association: gene-cell line associations by sensitivity of cell line to gene knockdown
Measurement: relative cell proliferation

Genes (243):
ACBD5, KCTD14, OR5B21, LRRC32, TENM4, KCTD21, TCIRG1, TSKU, CYP2W1, USP35, CAPN5, SCP2, ERRFI1, KCNN1, HEPHL1, FMO1, PLXNB3, P4HA3, PEX26, TNFAIP3, L1CAM, LRRC51, CMKLR1, PEX5, MMD2,
PLEKHB1, SMYD1, ATG2A, CA7, ABCD1, FITM1, TOX2, LHX5, QPRT, PEX14, EFS, RASGRP1, P2RY6, OR5B2, ATP2B3, SRPK3, HOXA13, NPAS4, PEX13, ARHGAP4, MAGEA1, KIDINS220, ASB12, CMTM5, KRT79,
PHF24, OR6Q1, KSR2, C16orf46, GLYATL2, CNTN5, TKTL1, PRRG3, DPEP2, CNGA2, RBM23, PARM1, FCHSD2, CEBPE, MYO7A, FCN2, THRSP, ACOX1, SLCO2B1, ZFP92, SPRY3, SLC6A7, NLRC5, CETN2, CLDN18,
CDC42EP2, MEP1A, BATF2, RADIL, FGL1, ITGAM, P2RY2, XPR1, CBLN1, PEX6, PEX19, MYADM, PDZD4, ACSL6, TNIP1, ADGRG3, PLA2G4E, TREX2, SEC14L6, KCNC2, HOXC10, NTN5, TEF, TSNAXIP1, DDI1,
SMARCA2, OR4A5, CNGB3, OR9G4, NADSYN1, PEX1, F8, ALOX15B, CCL21, IDH3G, OR10W1, TSC1, OCSTAMP, SLC12A8, KRT82, ZDHHC1, MUC7, GRM6, SYT2, POLE4, NLGN3, HSD17B4, LRRC55, GDPD5, TRHR,
ATG9A, FATE1, PHAF1, CPN2, ZFHX2, MYF5, ECT2L, FKBP8, SESN3, PDE4C, RNASE13, TMEM187, PLG, TGM6, RBM18, H2BW1, GLT6D1, ANO1, ZNF613, DAO, IL25, SPARC, RHO, TAS2R16, SCGB1D1,
VSTM5, ACTL8, HOXA7, TMEM239, MMP2, OR5AK2, KCNK10, PNMA6A, OR5M9, TRPC7, DLG2, TBC1D2, KLHL31, CALN1, HEXIM2, IRX6, ASS1, SIGLEC5, IHO1, MECP2, RNF212B, CHRNA7, STXBP6, TM7SF2, TBX10,
SLC17A7, SAMD4A, GREM1, PCNX3, TMEM74B, UBE4B, ARPP19, CA10, KYNU, ABCC8, SIRPB1, POU6F1, HK2, PNMA5, BGN, GATM, CDC42BPG, DPPA2, SLC43A3, C16orf54, CRISP3, ZC4H2, SP7, KRTAP10-8, ABLIM2,
CSPG5, MUC15, CES1, LCE6A, PABIR1, SALL2, AEBP1, DHRS2, DEPDC1, DNAJB13, STRC, FOLR1, IBSP, MAGEA4, PRSS8, FIMP1, TIPE2, CALCOCO1, OSBPL9, ACSL3, MED25, CD248, GDA, DPY19L2, OR4C11,
ENSA, GABRQ, CYLD, TMEM252, MYOCD, WIPF3, IGHMBP2, PLCH1, OR4C46, PIPOX, TFCP2L1, SOWAHA, EIF4E1B, NGF, SMIM2, PLS1, OR7G2, OR5D14
